# cecum

Organism: Homo sapiens
Source: Harmonizome dataset TISSUES Text-mining Tissue Protein Expression Evidence Scores
Set type: tissue
Association: protein-tissue associations from automated text-mining of biomedical literature
Measurement: association by text-mining

The first part of the large intestine, forming a dilated pouch into which open the ileum, colon, and appendix vermiformis. (BRENDA Tissue and Enzyme Source Ontology, BTO_0000166)

Genes (609):
HMGB1, TNF, MPO, CD79A, IL6, AKR7A3, IL10, TLR4, GUSB, CSN1S1, IL1B, CD4, SST, ALB, PYY, MUC2, FOS, TLR2, GCG, CRP, NQO1, GAST, MLN, TAC1, CHGA,
KRT20, SOD2, RDH11, MGAM, C5AR2, C5AR1, SLC16A1, ICAM1, PRH1, NTS, UGT2B4, LCT, MLH1, ENO2, KRT7, STK10, TSPO, MYD88, INS, GOT2, CASP3, CDX2, PPY, CCL2, PROCR,
CAT, RRBP1, CXCR2, TLR5, ALPG, ALPL, ALPP, VIP, GANC, GOT1, OCLN, SUMF2, NOS2, SLC39A11, ITGAM, MUC3A, GANAB, PLA2G4E, HMOX1, PTGS2, HDAC11, KIT, CHRFAM7A, SYP, GHRL,
CCK, ADM, MIF, SLC26A3, GRP, CTRC, MRPL33, LITAF, CXCL2, CXCL1, KRAS, CYP7A1, MSH2, RAB3D, CARD17P, SELP, PLA2G4F, TMEM204, DNAH8, NOS3, AMBP, NRAS, NOD2, DNTT, SLC11A1,
THADA, MARS2, MADCAM1, OR6B1, S100G, MUC5B, LAP3, LYZ, TFDP3, GUCY2C, PPARG, TRGV1, SCAF8, DECR1, NPR1, GLB1, REG3G, PTCH1, SELE, FABP1, TRPV6, LYG2, IL17A, GSTA4, GSTA2,
TFF3, DPP8, GSTA1, SULT1C2, FAM3C, PTX3, GSTA3, OMD, MEP1A, RHBDL1, VCAM1, APOLD1, SELL, BAX, MARS1, IL4, CDH1, CLDN3, ACOD1, JUN, FOXP3, GPX1, CCL3, CD40LG, TREH,
DNAJC17, MMP9, ODC1, TP53, CXCL10, AKT1, JMJD7-PLA2G4B, PLA2G4B, B3GALT5, GRK2, H2AC13, H2AC15, FN1, HSD11B2, CRNKL1, HRAS, TRGV2, STAT3, SLC3A1, SZRD1, IRAK3, CPA5, HTR4, GPX5, H2AC16,
TBX22, FUT2, CFTR, GPX4, CLDN4, RP9, HPR, PMS2, GIP, CBLC, NR3C1, HCFC2, IGF1, UCHL3, FTL, FCAR, EDN1, CD34, CCL13, GPX2, FTH1, CD68, STAT1, MFGE8, LEP,
PGLYRP1, TMEM102, IL2, PLA2G1B, HP, F3, CTRB2, ACP3, PRSS58, C3, PLAT, CTSL, GGH, TNFRSF4, FASLG, ST8SIA2, LY96, CABS1, SLC16A13, CTRB1, HSPA1A, GFM2, ANXA5, TRAC, CXCL8,
FGF10, CHGB, APC, PCNA, EFTUD2, PRNP, IL1A, CALCA, CYP4B1, PTK7, MLLT1, HSPA4, RAG2, NOS1, NFKBIA, CLDN1, MANBA, PER1, CDX1, STX10, B2M, NOD1, HMGCR, TLR9, POMC,
IGLV1-36, ATP6V1D, NPS, GAA, PLG, OSBPL9, GLS, PHF20, EDNRB, PPIE, CYP1A2, FBXO32, GNG7, MUC1, SAA1, GHSR, ALPI, BCL2L11, RBFOX2, ITGA2, HOXD12, MEP1B, NOX1, TJP1, AMY2A,
NMUR1, B4GALNT2, LCN2, NPY, CD5, SMAD3, WDHD1, ARSH, CRH, GLRA2, CA10, SMUG1, CPA3, GLS2, GNAT3, UCN, CYP1A1, MUC6, GGT1, SCAF11, PIGR, TLR3, HES7, GNAS, SEPTIN4,
NCAM1, RAG1, MED28, MLNR, THBD, STAT6, TREM1, CISH, MUC13, STAB2, CALB1, HSPD1, F2, ST6GALNAC1, TGFB1, ACHE, SLC5A2, STAT4, TCF4, PCSK1, CLPS, CMBL, PNLIP, PIK3CA, NPB,
FAF2, TNFRSF1A, TRPV5, CCND1, RIPK3, ACE, CXCR5, TREM2, AVP, DPP4, LRATD2, CPA1, FCAMR, SUCLG2, SERPINE1, CA5A, PDZRN3, NEK8, LBP, STX2, IL15, TEKT2, HSPA12B, GPBAR1, EPGN,
KNG1, SLC5A8, CD40, NIT2, SCARB1, PER2, TNNI3, ABCC8, USP5, SERPINC1, IFIT5, PITX1, SERPINB6, CASP8, CTSB, AGER, SOCS3, NFE2L2, SELPLG, CCL21, SLC43A1, SUCLG1, CPA6, PTAFR, CX3CR1,
CYBRD1, PDYN, ITGAL, COASY, NSMCE2, IFITM2, IL13, MSH6, WTIP, IL22, TSPAN3, IDO1, MOGAT2, TMEM38A, RPS19BP1, PGRMC1, CMA1, CLDN7, EDA2R, RHCE, MMP7, PRPF8, TFPI, MAPK8, CCR7,
CAMP, CA1, TRAF6, GLP2R, SULT1A1, CCL20, UGT1A8, CA2, ADA, MBOAT4, SLC30A4, QARS, F8, ESAM, TST, TIMP1, B3GNT3, CTSC, CBS, GLUL, CCL4, NUDT2, LTF, CPB1, COL14A1,
EDAR, ALLC, ABCE1, NUTM1, G6PD, GLUD2, PIGB, ANPEP, CTLA4, IFITM3, BCL2L1, SLCO2A1, PGF, NCF4, FNDC3A, TAS2R38, XDH, WDFY2, TLR10, HOXA4, EMILIN2, SLC26A6, NRP2, GCHFR, BTAF1,
EGFR, MMP2, IRX2-DT, CCR6, CA7, ACTB, ZNF77, ANXA13, GADD45B, NMU, GPT2, CA6, HBA2, CRAT, PGLYRP4, NOL3, CD19, NR1H4, DEFB106B, PSMB6, MUC4, C5, MSR1, NAP1L1, ARRB2,
IL2RA, REEP5, OTC, IL27RA, PDE4DIP, PARVA, UGT1A3, SLC46A1, SOS1, BCHE, SNRPD2, TRIB1, IRS2, STC1, ITPR2, SLC27A4, GPR119, XCR1, NDUFB9, MTSS1, TAS1R3, UCP2, PDX1, PAX4, NPC1L1,
NKX2-2, TCF7L2, FGFR2, CUL4B, CPT1C, CHRM3, C1QTNF12, SREBF2, FAAH, USP18, TBX4, ISL1, COA8, MRC1, FOXM1, WNT2B, CCR1, PAX6, F11R, PAX2, RHD, VPS13D, TIPE2, PHB1, IGSF6,
GARS1, PITX2, LTA4H, LRRC38, SCG2, BIN3, ADK, GSS, TRIP12, MTUS1, IL11RA, CTSE, FCRL4, HAND1, FABP3, AHSP, TREX1, SHH, CCL11, MS4A2, FGF1, RAD51, WNT16, PGM1, MCM4,
EMILIN1, CLEC11A, FZD3, TNFRSF19, AURKC, MFF, GZMH, RNASE2, JAZF1, FAXDC2, B3GAT1, POTEI, GAP43, POLR2A, ACT, HES2, POTEF, CLIC1, CALD1, DDX47, CD180, G6PC1, IARS1, FGF2, CNTN3,
GGT2P, SMARCA2, LAX1, SEMA3C, PPT1, MID2, ADAM28, ROM1, NUP153, COIL, RFC1, YARS1, CD59, VKORC1, KRT8, AATF, AQP4, DPP7, MPIG6B, HDAC7, FLAD1, AICDA, FBLN5, MIB1, TNFRSF6B,
CXCL13, ACTG2, MEGF6, RPL13A, TOP1, DBT, NADK, CHD4, CYS1
